Organism: Homo sapiens
Source: miEAA, NPInter mature

microRNAs (27):
hsa-miR-10a-3p hsa-miR-10b-3p hsa-miR-1178-3p hsa-miR-132-3p hsa-miR-141-3p hsa-miR-149-3p hsa-miR-150-3p hsa-miR-152-3p hsa-miR-200a-3p hsa-miR-212-5p hsa-miR-224-3p hsa-miR-302a-3p hsa-miR-302b-3p hsa-miR-302c-3p hsa-miR-302d-3p hsa-miR-3064-3p hsa-miR-3130-3p hsa-miR-339-5p hsa-miR-4284 hsa-miR-486-3p hsa-miR-520b-3p hsa-miR-520c-3p hsa-miR-520e-3p hsa-miR-522-3p hsa-miR-542-3p
hsa-miR-6504-3p hsa-miR-758-3p

microRNA set: PYCR2
